Transcription factor: ZBTB47 (zinc finger and BTB domain containing 47)
Species: Homo sapiens
Database: ChEA3 tissue library, pancreas
Content: genes co-expressed with the factor in samples of this tissue

Co-expressed genes (300):
PIP5K1C, KANK2, ELN, ADGRA2, PODN, PRELP, LIMS2, IRAG1, TGFB1I1, OSBPL5, SMTN, EMILIN1, SFRP4, RUSC2, C1R, SPARCL1, PPP1R12C, FBLN2, OLFML2B, WDR81, ARHGEF17, ITGA7, ZCCHC24, AOC3, DMPK,
SCARF2, VWF, TESK1, MRGPRF, LMOD1, ASPN, TNS1, ADAMTS8, HIC1, C1QTNF5, ZYX, DAAM2, FLT4, IL17RC, CSPG4, USP20, PLIN4, TIE1, EVI5L, CASKIN2, ADAM33, C4A, PCSK7, PHLDB1, TNXB,
CIC, KRABD3, LZTS2, AEBP1, SSC5D, SLC39A13, PACS1, BOC, FBXO32, ARID5A, TOM1L2, FHIP2B, RAB3IL1, HMCN2, MYH11, ARHGEF40, COL6A2, PPP1R12B, ITPKB, LZTR1, HSPB6, CPXM2, TNS2, RAB11FIP3, NOS3,
KANK3, FBXW5, SYNPO2, HSPB7, SUN2, CTDSP1, TBKBP1, KIAA0930, MYLK, CNN1, PHYHIP, NCKAP5L, PACS2, MAP3K6, MAU2, SOD3, TEAD3, LRP1, AGAP3, ZNF213, HDAC11, MXRA8, FZR1, SEMA3G, PKD1,
ZER1, BCAR1, CSRP1, ZBTB7B, AC255361.1, MIGA2, RFX1, DMWD, SBNO2, MIB2, CHRD, CNTNAP1, ZSWIM4, SRF, NOTCH4, NBL1, PTPN23, FLYWCH1, SORBS1, RGMA, JPH2, POLRMT, CXXC1, ENG, CAMTA2,
SGCA, POPDC2, NFATC4, DES, SCARF1, PER1, CHRDL2, RNPEPL1, ACTG2, PRIMA1, MXD4, SMOC2, GLIS2, CTBP1, LDB1, SNED1, CASQ2, ARHGEF25, DGKQ, SH3GLB2, ABHD17A, TSC2, SLC49A3, PLEKHH3, GGT5,
CCDC9, IL4R, PKD1P6, COL8A2, BRF1, XAB2, SIX5, LAMB2, EML3, COMP, FBLN5, ZNF358, TBX2, FBXW4, ZDHHC1, COL16A1, TFE3, TSPAN11, SYNPO, DAB2IP, INPP5E, BTBD2, GSDMD, THY1, SLC12A4,
SYNM, NFIC, ANAPC2, SMYD1, GNAI2, ASB2, CAPN10, NRBP2, MAP3K11, SPEG, FKBP8, TNFSF12, CLCN7, CNPPD1, SH3GL1, PCOLCE, NFKB2, ZSWIM8, NR1H2, RP11-514P8.6, RP11-1212A22.1, PML, ATN1, CACTIN, PIGQ,
ARRDC2, CDH5, CSNK1G2, COL6A1, ZDHHC8, NRXN2, PKN1, FAAP100, ATP1A2, RIPOR1, TUBGCP6, ACE, MYL9, BBS1, EHBP1L1, LMF2, NUMBL, NIBAN2, MNT, RAMP3, OAF, KIFC3, UBALD1, MAN2C1, MLXIP,
PFKL, ADAMTS10, RNF31, NTN1, REXO1, ANGPTL2, PLXNB2, TECPR1, TBC1D17, SBF1, AXIN1, PLEKHA4, GNA11, MED15, CTIF, TMEM204, ACTA2, PRR12, ABL1, FNDC1, TBC1D10B, CNOT12, ABCA2, EXOC3L2, MYO9B,
SGSM3, CROCC, DTX1, HDAC7, DENND2B, SPON2, NOD1, FBXO31, PHETA2, RNF123, BOK, SIN3B, SGSH, DGKZ, TCIRG1, NUMA1, CRTC2, ARHGAP1, RALGDS, TACR2, UBA7, RAI1, SNX33, ABTB1, SMG6,
AHDC1, ZNF282, TEPSIN, CICP14, HTRA3, PLEKHO2, ROBO4, C1S, CERCAM, KMT2B, LRRC14, USP35, AC145212.2, SCNN1D, SEMA4C, MTSS2, RHOT2, ZNF205, HGS, FES, RAB40C, MBD3, KIF1C, PHLDA3, VPS51
